Set: ctsd
Organism: Homo sapiens
Source: Harmonizome dataset GeneRIF Biological Term Annotations
Set type: biological term
Association: gene-biological term associations from literature-supported statements describing functions of genes
Measurement: association by literature curation
cathepsin D. This gene encodes a lysosomal aspartyl protease composed of a dimer of disulfide-linked heavy and light chains, both produced from a single protein precursor. This proteinase, which is a member of the peptidase C1 family, has a specificity similar to but narrower than that of pepsin A. Transcription of this gene is initiated from several sites, including one which is a start site for an estrogen-regulated transcript. Mutations in this gene are involved in the pathogenesis of several diseases, including breast cancer and possibly Alzheimer disease. [provided by RefSeq, Jul 2008] (NCBI Entrez Gene Database, 1509)

Genes (7):
- CTSK (cathepsin K)
- APOE (apolipoprotein E)
- ESR1 (estrogen receptor 1)
- FKBP10 (FKBP prolyl isomerase 10)
- CTSH (cathepsin H)
- SLC2A1 (solute carrier family 2 member 1)
- CTSD (cathepsin D)
